Disease: Kawasaki disease
Species: Saccharomyces cerevisiae S288C
Database: Alliance of Genome Resources disease annotations
Description: A lymphadenitis characterized by swelling of cervical lymph nodes in infants and young children and inflammation of medium-sized blood vessels and that symptoms of fever, congestion of ocular conjunctivae, reddening of lips, reddening of oral cavity, protuberance of tongue papillae and edema of extremities.
Identifier: DOID:13378
Synonyms: acute febrile MCLS; acute febrile mucocutaneous lymph node syndrome; infantile polyarteritis; Kawasaki's disease; Kawasaki syndrome; KD
Parent terms: is a lymphadenitis; is a syndrome; is a vasculitis; is a vascular skin disease
Evidence codes: IEA electronic annotation

Associated genes (7):
- SSA1 (Hsp70 family ATPase SSA1): implicated via orthology, IEA based on HSPA1A (Hsa), HSPA1L (Hsa)
- HMX1 (Hmx1p): implicated via orthology, IEA based on HMOX1 (Hsa)
- SSA3 (Hsp70 family ATPase SSA3): implicated via orthology, IEA based on HSPA1A (Hsa), HSPA1L (Hsa)
- NHP6A (high-mobility group nucleosome-binding protein): marker via orthology, IEA based on HMGB1 (Hsa)
- SSA2 (Hsp70 family chaperone SSA2): implicated via orthology, IEA based on HSPA1A (Hsa), HSPA1L (Hsa)
- SSA4 (Hsp70 family chaperone SSA4): implicated via orthology, IEA based on HSPA1A (Hsa), HSPA1L (Hsa)
- ABF2 (DNA-binding protein ABF2): marker via orthology, IEA based on HMGB1 (Hsa)
